Organism: Homo sapiens
Source: DisGeNET, all sources
Class: Neoplastic Process

Score 0.3 or more (11):
AQP3, CRYAB, HRAS, HSPB1, KRT14, PTGS2, SOD2, TERC, TP53, TYMS, MIR222

Score below 0.1, mostly text-mined (144):
- FAM168A (family with sequence similarity 168 member A)
- PIK3CA (phosphatidylinositol-4,5-bisphosphate 3-kinase catalytic subunit alpha)
- MALAT1 (metastasis associated lung adenocarcinoma transcript 1)
- CDKN2A (cyclin dependent kinase inhibitor 2A)
- EGFR (epidermal growth factor receptor)
- NOTCH1 (notch receptor 1)
- H3P10 (H3 histone pseudogene 10)
- JAG1 (jagged canonical Notch ligand 1)
- CTNNB1 (catenin beta 1)
- VHL (von Hippel-Lindau tumor suppressor)
- MIR21 (microRNA 21)
- AKT1 (AKT serine/threonine kinase 1)
- CCND1 (cyclin D1)
- CA9 (carbonic anhydrase 9)
- EGF (epidermal growth factor)
- FGFR3 (fibroblast growth factor receptor 3)
- PRKN (parkin RBR E3 ubiquitin protein ligase)
- PIK3CB (phosphatidylinositol-4,5-bisphosphate 3-kinase catalytic subunit beta)
- PIK3CD (phosphatidylinositol-4,5-bisphosphate 3-kinase catalytic subunit delta)
- PIK3CG (phosphatidylinositol-4,5-bisphosphate 3-kinase catalytic subunit gamma)
- ZEB1 (zinc finger E-box binding homeobox 1)
- MAU2 (MAU2 sister chromatid cohesion factor)
- PDCD4 (programmed cell death 4)
- MUL1 (mitochondrial E3 ubiquitin protein ligase 1)
- CBLL2 (Cbl proto-oncogene like 2)
- ACTN4 (actinin alpha 4)
- ANGPT2 (angiopoietin 2)
- XIAP (X-linked inhibitor of apoptosis)
- FAS (Fas cell surface death receptor)
- FASLG (Fas ligand)
- BAG1 (BAG cochaperone 1)
- BMI1 (BMI1 proto-oncogene, polycomb ring finger)
- BRCA1 (BRCA1 DNA repair associated)
- CALCR (calcitonin receptor)
- CALR (calreticulin)
- CASP3 (caspase 3)
- CASP8 (caspase 8)
- CAV1 (caveolin 1)
- RUNX3 (RUNX family transcription factor 3)
- CHEK1 (checkpoint kinase 1)
- CCR4 (C-C motif chemokine receptor 4)
- CTSK (cathepsin K)
- DAG1 (dystroglycan 1)
- EDNRB (endothelin receptor type B)
- CTTN (cortactin)
- ENDOG (endonuclease G)
- ERBB2 (erb-b2 receptor tyrosine kinase 2)
- ERBB3 (erb-b2 receptor tyrosine kinase 3)
- EZH2 (enhancer of zeste 2 polycomb repressive complex 2 subunit)
- FHIT (fragile histidine triad diadenosine triphosphatase)
- FOXO1 (forkhead box O1)
- FOXO3 (forkhead box O3)
- FLII (FLII actin remodeling protein)
- FN1 (fibronectin 1)
- FPR2 (formyl peptide receptor 2)
- FRA2C (fragile site, aphidicolin type, common, fra(2)(p24.2))
- FZD2 (frizzled class receptor 2)
- HIF1A (hypoxia inducible factor 1 subunit alpha)
- HLA-A (major histocompatibility complex, class I, A)
- TNC (tenascin C)
- IGFBP7 (insulin like growth factor binding protein 7)
- RBPJ (recombination signal binding protein for immunoglobulin kappa J region)
- CXCL8 (C-X-C motif chemokine ligand 8)
- ILK (integrin linked kinase)
- JAG2 (jagged canonical Notch ligand 2)
- KRT19 (keratin 19)
- LGALS3 (galectin 3)
- EPCAM (epithelial cell adhesion molecule)
- MCL1 (MCL1 apoptosis regulator, BCL2 family member)
- MET (MET proto-oncogene, receptor tyrosine kinase)
- MMP1 (matrix metallopeptidase 1)
- MMP8 (matrix metallopeptidase 8)
- MMP9 (matrix metallopeptidase 9)
- MYBPH (myosin binding protein H)
- MYCN (MYCN proto-oncogene, bHLH transcription factor)
- PRDX1 (peroxiredoxin 1)
- PDGFB (platelet derived growth factor subunit B)
- PFDN5 (prefoldin subunit 5)
- PLAUR (plasminogen activator, urokinase receptor)
- PRRX1 (paired related homeobox 1)
- PRL (prolactin)
- PROS1 (protein S)
- PTEN (phosphatase and tensin homolog)
- RAB1A (RAB1A, member RAS oncogene family)
- TRIM27 (tripartite motif containing 27)
- TSPAN31 (tetraspanin 31)
- SLC6A8 (solute carrier family 6 member 8)
- SUOX (sulfite oxidase)
- TGFB1 (transforming growth factor beta 1)
- TNF (tumor necrosis factor)
- TNNC1 (troponin C1, slow skeletal and cardiac type)
- TPO (thyroid peroxidase)
- TRPM2 (transient receptor potential cation channel subfamily M member 2)
- VEGFA (vascular endothelial growth factor A)
- EZR (ezrin)
- VIM (vimentin)
- WEE1 (WEE1 G2 checkpoint kinase)
- MFAP5 (microfibril associated protein 5)
- NRP2 (neuropilin 2)
- IER3 (immediate early response 3)
- MBD2 (methyl-CpG binding domain protein 2)
- ABCG2 (ATP binding cassette subfamily G member 2 (JR blood group))
- KIF20B (kinesin family member 20B)
- ISG15 (ISG15 ubiquitin like modifier)
- ARL4C (ARF like GTPase 4C)
- PDPN (podoplanin)
- HPSE (heparanase)
- KCNQ1OT1 (KCNQ1 opposite strand/antisense transcript 1)
- WIF1 (Wnt inhibitory factor 1)
- RNF139 (ring finger protein 139)
- KDM1A (lysine demethylase 1A)
- SIRT3 (sirtuin 3)
- SLC44A1 (solute carrier family 44 member 1)
- CADM1 (cell adhesion molecule 1)
- MYCBP (MYC binding protein)
- CD274 (CD274 molecule)
- FIS1 (fission, mitochondrial 1)
- ANGPTL4 (angiopoietin like 4)
- RIPK4 (receptor interacting serine/threonine kinase 4)
- NANS (N-acetylneuraminate synthase)
- FBLIM1 (filamin binding LIM protein 1)
- RNF126 (ring finger protein 126)
- FRMD4A (FERM domain containing 4A)
- GOPC (golgi associated PDZ and coiled-coil motif containing)
- SLC44A2 (solute carrier family 44 member 2 (CTL2 blood group))
- CIP2A (cellular inhibitor of PP2A)
- GOLPH3 (golgi phosphoprotein 3)
- CENPH (centromere protein H)
- RNF135 (ring finger protein 135)
- IL17F (interleukin 17F)
- DNAJB7 (DnaJ heat shock protein family (Hsp40) member B7)
- MED19 (mediator complex subunit 19)
- MIR140 (microRNA 140)
- MIR155 (microRNA 155)
- MIR15B (microRNA 15b)
- MIR200B (microRNA 200b)
- MIR211 (microRNA 211)
- LNCR1 (Lung cancer 1)
- TRIM72 (tripartite motif containing 72)
- MIR375 (microRNA 375)
- MIR491 (microRNA 491)
- MIR493 (microRNA 493)
- UCA1 (urothelial cancer associated 1)
- NKILA (NF-kappaB interacting lncRNA)

Disease: Malignant neoplasm of tongue
UMLS: C0153349
